# adenosquamous carcinoma

Organism: Homo sapiens
Source: Harmonizome dataset DISEASES Text-mining Gene-Disease Association Evidence Scores
Set type: disease
Association: gene-disease associations from automated text-mining of biomedical literature
Measurement: association by text-mining

A squamous cell carcinoma that contains squamous cells and gland-like cells. (Human Disease Ontology, DOID_4830)

Genes (103):
ANXA8L1, MAML2, KRT5, KRT7, CRTC1, TP53, EGFR, ANXA8, HRAS, TMEM98, SLC4A1AP, KRAS, KRT20, NRAS, IVL, PDIA2, MUC1, PTHLH, MUC2, SKA1, CCT2, ERBB2, ROS1, KRT14, TRHDE,
NKX2-1, PSG9, S100A2, UPF1, MUC4, PIK3CA, FBXO11, SPRR3, EML4, MUC5B, CSH1, CLEC2A, CSH2, FGFBP1, DNASE1L3, KITLG, PTPRE, KRT8, CDKN2A, EPHB1, PDYN, PERP, ALK, CDH1, ENO2,
CCN5, THBS4, PML, NECTIN2, GP5, POMP, TGFBR2, SYP, GH2, POLL, IFI16, HSPE1, FOXN1, CHGA, PIP, PDGFRA, ACP3, PTEN, CD44, PDIA3, NBL1, CHFR, CEACAM5, FZD1, DDR2,
NR4A2, KIF5B, UPK3A, PCNA, PGR, CNN1, B3GAT1, CR2, HCK, ASPH, BIRC7, NECTIN1, KRT17, DAXX, ARID1A, HLA-B, CCND1, MKI67, KRT10, CA3, SMUG1, MAP2K1, PTH, PRDX1, GGT2P,
NDUFS3, MSH6, S100P
